Organism: Homo sapiens
Source: Gene Ontology annotations
Aspect: biological process
Evidence codes: IBA biological aspect of ancestor; IDA direct assay

Genes annotated directly (4):
- FANCM (FA complementation group M): involved in, IBA
- HELQ (helicase, POLQ like): involved in, IDA PMID:34937945; IBA
- RAD54L (RAD54 like): involved in, IBA
- XRCC3 (X-ray repair cross complementing 3): involved in, IBA

Further genes annotated to more specific terms (10):
- BRCA2 (BRCA2 DNA repair associated)
- DMC1 (DNA meiotic recombinase 1)
- RAD51 (RAD51 recombinase)
- RAD51C (RAD51 paralog C)
- RAD52 (RAD52 DNA repair protein)
- SFR1 (SWI5 dependent homologous recombination repair protein 1)
- SPIDR (scaffold protein involved in DNA repair)
- SWI5 (SWI5 homologous recombination repair protein)
- SWSAP1 (SWIM-type zinc finger 7 associated protein 1)
- ZSWIM7 (zinc finger SWIM-type containing 7)

GO term: double-strand break repair via synthesis-dependent strand annealing
SDSA is a major mechanism of double-strand break repair in mitosis which allows for the error-free repair of a double-strand break without the exchange of adjacent sequences. The broken DNA searches for and base pairs with a homologous region in an intact chromosome. DNA synthesis initiates from the 3' end of the invading DNA strand, using the intact chromosome as the template. Newly synthesized DNA is then displaced from the template and anneal with its complement on the other side of the double-strand break.
Identifier: GO:0045003
Parent terms: is a double-strand break repair via homologous recombination
Child terms with annotated genes: DNA recombinase assembly (10)
